Factor: MCM2 (minichromosome maintenance complex component 2)
Species: Homo sapiens
Database: GTRD 20.06
Method: at least one ChIP-seq meta-cluster of the factor in the promoter, -1000 to +100 bp from the transcription start site

Bound genes (94):
ST3GAL2 BANP DNHD1 C19orf44 TMEM11 DSTYK STAU1 TMEM59 KLHL22 ABCF2 CHMP4B PNKD TUBA1C ARHGEF5 PANK4 USP30 ZFYVE1 ENSG00000266933 NPRL2 TMEM11-DT TCEA2 ENSG00000267952 ORMDL3 PHF23 LRRC37B
RN7SL371P RAB43 BOD1 TRIM41 GSK3A PHB1 APOBEC3G FBXL19 AAMP PPP1R12B AC005256.1 NDC1 CLPB BRD7 TCEANC2 CALCOCO1 AC090844.2 PEMT CHD9NB FAM222A ENSG00000258101 H3-3B PHF12 UNK AHDC1
UCKL1 TMEM127 TMEM91 SAXO5 GSPT1 CIAO1 RNA5S12 TSSC4 ENSG00000279539 FAM13A TSC22D4 BRD3OS TMEM115 UPP2 IFRD2 CYB561D2 VARS2 DBP PPP1R18 CALR3 C1orf159 DESI2 ENSG00000267676 AP2S1 DFFA
HDGF CRTC2 PSMD11 PIPOX VPS51 RALA AC005523.1 ZNF341-AS1 SLC16A3 FBXL19-AS1 GTF2H4 CDCA3 PRCC DDX23 NCLN ACVR1 TRAPPC9 FEM1A TMEM164
